ovarian follicle atresia
Mus musculus, Gene Ontology annotations

A periodic process in which immature ovarian follicles degenerate and are subsequently re-absorbed.

Identifier: GO:0001552
Parent terms: is a developmental process involved in reproduction; part of female gonad development
Aspect: biological process
Evidence codes: IDA direct assay; IEA electronic annotation; ISO sequence orthology

Genes annotated directly (3):
- Nefh (neurofilament, heavy polypeptide): involved in, ISO
- Hyal3 (hyaluronoglucosaminidase 3): involved in, IDA PMID:18653706
- Phb1 (prohibitin 1): involved in, IEA
